Organism: Homo sapiens
Source: GenCC gene-disease validity submissions

Genes (1):
- POLE (DNA polymerase epsilon, catalytic subunit): moderate (autosomal recessive, Ambry Genetics); strong (autosomal recessive, Labcorp Genetics (formerly Invitae)) PMID:23230001 PMID:25948378; supportive (autosomal recessive, Orphanet) PMID:23230001; strong (autosomal recessive, PanelApp Australia) PMID:23230001 PMID:30503519

Disease: facial dysmorphism-immunodeficiency-livedo-short stature syndrome
Identifier: MONDO:0014058
